microRNA set: MEX3C
Species: Homo sapiens
Database: miEAA, NPInter mature

microRNAs (56):
- hsa-miR-514b-3p
- hsa-miR-590-3p
- hsa-miR-466
- hsa-miR-875-3p
- hsa-miR-3190-5p
- hsa-miR-1537-3p
- hsa-miR-155-3p
- hsa-miR-616-3p
- hsa-miR-206
- hsa-miR-1290
- hsa-miR-548g-3p
- hsa-miR-1236-3p
- hsa-miR-618
- hsa-miR-30b-3p
- hsa-miR-200c-3p
- hsa-miR-551b-3p
- hsa-miR-429
- hsa-miR-548d-3p
- hsa-miR-203a-3p
- hsa-miR-205-3p
- hsa-miR-664a-3p
- hsa-miR-376c-3p
- hsa-miR-30d-3p
- hsa-miR-30c-1-3p
- hsa-miR-138-2-3p
- hsa-miR-651-5p
- hsa-miR-498-5p
- hsa-miR-3167
- hsa-miR-3148
- hsa-miR-744-3p
- hsa-miR-877-3p
- hsa-miR-3144-3p
- hsa-miR-380-3p
- hsa-miR-4282
- hsa-miR-511-5p
- hsa-miR-3159
- hsa-miR-548x-3p
- hsa-miR-513a-3p
- hsa-miR-26b-3p
- hsa-miR-3163
- hsa-miR-335-3p
- hsa-miR-26a-2-3p
- hsa-miR-876-3p
- hsa-miR-451a
- hsa-miR-548c-3p
- hsa-miR-613
- hsa-miR-891b
- hsa-miR-200b-3p
- hsa-miR-379-3p
- hsa-miR-1297
- hsa-miR-655-3p
- hsa-miR-373-3p
- hsa-miR-1-3p
- hsa-miR-411-3p
- hsa-miR-30a-3p
- hsa-miR-30e-3p
